GO Cellular Component Annotations 2025
Organism: Homo sapiens
Source: Harmonizome
curated annotations of genes with cellular components

## adrenomedullin receptor complex
Genes: CALCRL, RAMP2, RAMP3

## synaptobrevin 2-SNAP-25-syntaxin-1a-complexin II complex
A SNARE complex that contains synaptobrevin 2 (VAMP2), SNAP-25, syntaxin 1a, and complexin II (or orthologs thereof). (Gene Ontology, GO_0070033)
Genes: VAMP2

## protein phosphatase 4 complex
The complex formed by the catalytic subunit of protein phosphatase 4 plus a regulatory subunit. (Gene Ontology, GO_0030289)
Genes: PPP4C, PPP4R1, PPP4R2, PPP4R3A, PPP4R3B, PPP4R3C

## germ cell nucleus
The nucleus of a germ cell, a reproductive cell in multicellular organisms. (Gene Ontology, GO_0043073)
Genes: SMAD1, SMAD5, SYCP1, TNP1

## cyclin A1-CDK2 complex
A protein complex consisting of cyclin A1 and cyclin-dependent kinase 2 (CDK2). Cyclins are characterized by periodicity in protein abundance throughout the cell cycle. Cyclin-dependent kinases represent a family of serine/threonine protein kinases that become active upon binding to a cyclin regulatory partner. (Gene Ontology, GO_0097123)
Genes: CCNA1, CDK2

## nitric-oxide synthase complex
Genes: CYB5B, CYB5R3, MTARC1

## serine protease inhibitor complex
A heterodimeric protein complex that contains a serine protease inhibitor and a protease; formation of the complex inhibits serine protease activity. (Gene Ontology, GO_0097180)
Genes: KLK8, PLAT, PLAU, SERPINA5, SERPINB6, SERPINE1

## synaptobrevin 2-SNAP-25-syntaxin-1a complex
A SNARE complex that contains synaptobrevin 2 (VAMP2), SNAP-25, and syntaxin 1a (or orthologs thereof). (Gene Ontology, GO_0070044)
Genes: NAPB, NAPSA, VAMP2

## muscle cell projection membrane
Genes: PLEKHO1

## tRNA (m7G46) methyltransferase complex
Genes: METTL1, WDR4

## succinate-CoA ligase complex (GDP-forming)
A heterodimeric enzyme complex, usually composed of an alpha and beta chain. Functions in the TCA cycle, hydrolyzing succinyl-CoA into succinate and CoA, thereby forming GTP. (Gene Ontology, GO_0045244)
Genes: SUCLG1, SUCLG2

## ERBB3:ERBB2 complex
Genes: ERBB2, ERBB3

## kinesin I complex
A complex of two kinesin heavy chains and two kinesin light chains. (Gene Ontology, GO_0016938)
Genes: KLC3

## dehydrodolichyl diphosphate synthase complex
Genes: DHDDS, NUS1

## TORC1 complex
A protein complex that contains at least TOR (target of rapamycin) and Raptor (regulatory-associated protein of TOR), or orthologs of, in complex with other signaling components. Mediates the phosphorylation and activation of S6K. In Saccharomyces, the complex contains Kog1p, Lst8p, Tco89p, and either Tor1p or Tor2p. (Gene Ontology, GO_0031931)
Genes: AKT1S1, LARP1, MLST8, MTOR, RPTOR, TTI1

## mast cell granule
Coarse, bluish-black staining cytoplasmic granules, bounded by a plasma membrane and found in mast cells and basophils. Contents include histamine, heparin, chondroitin sulfates, chymase and tryptase. (Gene Ontology, GO_0042629)
Genes: CXCR2, SRGN

## inactive sex chromosome
Genes: HNRNPU

## clathrin-sculpted glutamate transport vesicle membrane
The lipid bilayer surrounding a clathrin-sculpted glutamate transport vesicle. (Gene Ontology, GO_0060203)
Genes: RAB3A, SLC17A7, SYT1, VAMP2

## chylomicron remnant
A lipoprotein particle that is derived from a mature chylomicron particle by the removal of triglycerides from the chylomicron core by lipoprotein lipase and the subsequent loss of surface components. It characteristically contains apolipoprotein E (APOE) and is cleared from the blood by the liver. (Gene Ontology, GO_0034360)
Genes: APOB, APOE

## clathrin-sculpted monoamine transport vesicle membrane
The lipid bilayer surrounding a clathrin-sculpted monoamine transport vesicle. (Gene Ontology, GO_0070083)
Genes: RAB3A, SLC18A1, SLC18A2, SYT1, VAMP2

## calyx of Held
The terminal specialization of a calyciferous axon which forms large synapses in the mammalian auditory central nervous system. (Gene Ontology, GO_0044305)
Genes: TPRG1L

## ribose phosphate diphosphokinase complex
A protein complex having ribose phosphate diphosphokinase activity. (Gene Ontology, GO_0002189)
Genes: PRPS1L1

## male germ cell nucleus
The nucleus of a male germ cell, a reproductive cell in males. (Gene Ontology, GO_0001673)
Genes: SMAD1, SMAD5, SYCP1, TNP1

## UBC13-MMS2 complex
A heterodimeric ubiquitin conjugating enzyme complex that catalyzes assembly of K63-linked polyubiquitin chains, which act as a signal to promote error-free DNA postreplication repair; in Saccharomyces the complex comprises Ubc13p and Mms2p. (Gene Ontology, GO_0031372)
Genes: UBE2N, UBE2V1, UBE2V2

## DAPK1-calmodulin complex
Genes: DAPK1

## Golgi medial cisterna membrane
Genes: ST3GAL1

## microspike
A dynamic, actin-rich projection extending from the surface of a migrating animal cell. (Gene Ontology, GO_0044393)
Genes: FSCN1, PROM2, SDC3

## phagolysosome
A membrane-bounded intracellular vesicle formed by maturation of an early phagosome following the ingestion of particulate material by phagocytosis; during maturation, phagosomes acquire markers of late endosomes and lysosomes. (Gene Ontology, GO_0032010)
Genes: ADAM8, MPEG1, NCF1, NCF2, NCF4, PLA2G5

## primary dendrite
Genes: METAP1, METAP2

## caveola neck
Genes: LRRK2

